Therapeutic Target Database, discontinued target

Drugs by highest clinical status
Discontinued in Phase 1: Lu-AA44608 (antagonist)

Synonyms: NPY receptor
Target: Neuropeptide Y receptor (NPYR)
